# NMDA glutamate receptor clustering

Organism: Mus musculus
Source: Gene Ontology annotations
Aspect: biological process
Evidence codes: IDA direct assay; IMP mutant phenotype; ISO sequence orthology; ISS sequence or structural similarity

The receptor clustering process in which N-methyl-D-aspartate (NMDA) receptors are localized to distinct domains in the cell membrane.

Genes annotated directly (6):
- Htr1a (5-hydroxytryptamine (serotonin) receptor 1A): involved in, ISO
- Reln (reelin): involved in, IMP PMID:21664258; IMP (occurs in hippocampal neuron) PMID:21664258
- Shank3 (SH3 and multiple ankyrin repeat domains 3): involved in, IMP PMID:21558424
- Nrxn1 (neurexin I): involved in, IDA PMID:15620359
- Nlgn1 (neuroligin 1): involved in, IMP (occurs in hippocampal pyramidal neuron) PMID:23143522; ISS; ISO
- Apoe (apolipoprotein E): acts upstream of or within positive effect, ISO

Identifier: GO:0097114
Synonyms: N-methyl-D-aspartate receptor clustering; NMDA receptor clustering
Parent terms: is a neurotransmitter-gated ion channel clustering; part of postsynaptic membrane organization
